PMC8554124-DataSheet8.XLSX-TF Consortium expressed-HES1 HES1
Homo sapiens, Enrichr library Rummagene transcription factors

Study: PMC8554124
Set type: gene sets mined from supplementary tables of open-access papers
Resource: https://rummagene.com/

Genes (38):
- AR (androgen receptor)
- ATF2 (activating transcription factor 2)
- BCL6 (BCL6 transcription repressor)
- CTCF (CCCTC-binding factor)
- E2F1 (E2F transcription factor 1)
- E2F6 (E2F transcription factor 6)
- ELF1 (E74 like ETS transcription factor 1)
- ETS2 (ETS proto-oncogene 2, transcription factor)
- FOXM1 (forkhead box M1)
- FOXO1 (forkhead box O1)
- FOXO3 (forkhead box O3)
- HOXA4 (homeobox A4)
- HOXA6 (homeobox A6)
- HOXB13 (homeobox B13)
- HOXB7 (homeobox B7)
- HOXC6 (homeobox C6)
- HSF1 (heat shock transcription factor 1)
- LEF1 (lymphoid enhancer binding factor 1)
- MAZ (MYC associated zinc finger protein)
- MEF2A (myocyte enhancer factor 2A)
- MEIS1 (Meis homeobox 1)
- MZF1 (myeloid zinc finger 1)
- POU3F2 (POU class 3 homeobox 2)
- REST (RE1 silencing transcription factor)
- SMAD4 (SMAD family member 4)
- SOX4 (SRY-box transcription factor 4)
- SP1 (Sp1 transcription factor)
- SP4 (Sp4 transcription factor)
- SRF (serum response factor)
- STAT1 (signal transducer and activator of transcription 1)
- STAT3 (signal transducer and activator of transcription 3)
- STAT4 (signal transducer and activator of transcription 4)
- STAT5B (signal transducer and activator of transcription 5B)
- TAL1 (TAL bHLH transcription factor 1, erythroid differentiation factor)
- TBP (TATA-box binding protein)
- USF2 (upstream transcription factor 2, c-fos interacting)
- VDR (vitamin D receptor)
- YY1 (YY1 transcription factor)
